Set: MP_ATELECTASIS
Species: Mus musculus
Database: MSigDB 2026.2.Mm, Mammalian Phenotype Ontology
Description: decrease or absent air in the entire or part of a lung, with resulting loss of lung volume, due to trauma, blockage or congenital defect
Exact source: MP:0001177

Members (108):
- Abca12 (ATP-binding cassette, sub-family A member 12)
- Abca3 (ATP-binding cassette, sub-family A member 3)
- Ada (adenosine deaminase)
- Adra2b (adrenergic receptor, alpha 2b)
- Agrn (agrin)
- Anp32b (acidic nuclear phosphoprotein 32 family member B)
- Atp23 (ATP23 metallopeptidase and ATP synthase assembly factor homolog)
- Borcs5 (BLOC-1 related complex subunit 5)
- Bpnt2 (3'(2'), 5'-bisphosphate nucleotidase 2)
- Cdk10 (cyclin dependent kinase 10)
- Celsr3 (cadherin, EGF LAG seven-pass G-type receptor 3)
- Cftr (CF transmembrane conductance regulator)
- Clec1b (C-type lectin domain family 1, member b)
- Ctcf (CCCTC-binding factor)
- Cxcr4 (C-X-C motif chemokine receptor 4)
- Cyld (CYLD lysine 63 deubiquitinase)
- Cyp1a2 (cytochrome P450, family 1, subfamily a, polypeptide 2)
- Dhcr7 (7-dehydrocholesterol reductase)
- Dmrt2 (doublesex and mab-3 related transcription factor 2)
- Dock1 (dedicator of cytokinesis 1)
- Dph1 (diphthamide biosynthesis 1)
- Dppa4 (developmental pluripotency associated 4)
- Ecel1 (endothelin converting enzyme-like 1)
- Egfr (epidermal growth factor receptor)
- Eln (elastin)
- Epas1 (endothelial PAS domain protein 1)
- Ezh2 (enhancer of zeste 2 polycomb repressive complex 2 subunit)
- Fbxw8 (F-box and WD-40 domain protein 8)
- Foxc2 (forkhead box C2)
- Fstl1 (follistatin-like 1)
- Gad1 (glutamate decarboxylase 1)
- Gcn1 (GCN1 activator of EIF2AK4)
- Grin1 (glutamate receptor, ionotropic, NMDA1 (zeta 1))
- Gskip (GSK3B interacting protein)
- Gyg1 (glycogenin 1)
- Hat1 (histone aminotransferase 1)
- Hck (Hck proto-oncogene, Src family tyrosine kinase)
- Hells (helicase, lymphoid specific)
- Hhip (Hedgehog-interacting protein)
- Hmgb1 (high mobility group box 1)
- Hoxa5 (homeobox A5)
- Hspa5 (heat shock protein family A (Hsp70) member 5)
- Igf1 (insulin-like growth factor 1)
- Igf1r (insulin-like growth factor I receptor)
- Irx1 (Iroquois homeobox 1)
- Itga8 (integrin alpha 8)
- Kcnq2 (potassium voltage-gated channel, subfamily Q, member 2)
- Kdm6a (lysine (K)-specific demethylase 6A)
- Kif5a (kinesin family member 5A)
- Lhx4 (LIM homeobox protein 4)
- Lox (lysyl oxidase)
- Lpcat1 (lysophosphatidylcholine acyltransferase 1)
- Lpl (lipoprotein lipase)
- Lrp2 (low density lipoprotein receptor-related protein 2)
- Lrp4 (low density lipoprotein receptor-related protein 4)
- Ltbp4 (latent transforming growth factor beta binding protein 4)
- Lyst (lysosomal trafficking regulator)
- Madd (MAP-kinase activating death domain)
- Man1a2 (mannosidase, alpha, class 1A, member 2)
- Mapk6 (mitogen-activated protein kinase 6)
- Mapk8ip3 (mitogen-activated protein kinase 8 interacting protein 3)
- Mcrip1 (MAPK regulated corepressor interacting protein 1)
- Mnx1 (motor neuron and pancreas homeobox 1)
- Mrap (melanocortin 2 receptor accessory protein)
- Mymx (myomixer, myoblast fusion factor)
- Nabp2 (nucleic acid binding protein 2)
- Ndst1 (N-deacetylase/N-sulfotransferase (heparan glucosaminyl) 1)
- Nedd4l (neural precursor cell expressed, developmentally down-regulated gene 4-like)
- Nfib (nuclear factor I/B)
- Nmnat2 (nicotinamide nucleotide adenylyltransferase 2)
- Nr3c1 (nuclear receptor subfamily 3, group C, member 1)
- Oga (O-GlcNAcase)
- Pcnt (pericentrin (kendrin))
- Pdgfa (platelet derived growth factor, alpha)
- Pdpn (podoplanin)
- Plagl1 (pleiomorphic adenoma gene-like 1)
- Plxnd1 (plexin D1)
- Polb (polymerase (DNA directed), beta)
- Prop1 (paired like homeodomain factor 1)
- Ptges3 (prostaglandin E synthase 3)
- Pth1r (parathyroid hormone 1 receptor)
- Pthlh (parathyroid hormone-like peptide)
- Rc3h1 (RING CCCH (C3H) domains 1)
- Rcn3 (reticulocalbin 3, EF-hand calcium binding domain)
- Sc5d (sterol-C5-desaturase)
- Sftpb (surfactant associated protein B)
- Slc12a5 (solute carrier family 12, member 5)
- Slc32a1 (solute carrier family 32 (GABA vesicular transporter), member 1)
- Slc5a3 (solute carrier family 5 (inositol transporters), member 3)
- Slit3 (slit guidance ligand 3)
- Snx5 (sorting nexin 5)
- Spag17 (sperm associated antigen 17)
- Srsf5 (serine and arginine-rich splicing factor 5)
- Stac3 (SH3 and cysteine rich domain 3)
- Stk40 (serine/threonine kinase 40)
- Syk (spleen tyrosine kinase)
- Syne1 (spectrin repeat containing, nuclear envelope 1)
- Tgfb2 (transforming growth factor, beta 2)
- Tgfb3 (transforming growth factor, beta 3)
- Th (tyrosine hydroxylase)
- Tmem38b (transmembrane protein 38B)
- Trex1 (three prime repair exonuclease 1)
- Trps1 (transcriptional repressor GATA binding 1)
- Tshz3 (teashirt zinc finger family member 3)
- Vamp5 (vesicle-associated membrane protein 5)
- Vegfa (vascular endothelial growth factor A)
- Wfdc2 (WAP four-disulfide core domain 2)
- Wt1 (WT1 transcription factor)
